# Exocytic vesicle

Organism: Homo sapiens
Source: Enrichr library Jensen COMPARTMENTS
Set type: proteins located in a subcellular compartment
Resource: http://compartments.jensenlab.org/

Genes (135):
SYTL4, SYTL1, TPRG1L, DPYSL3, RAB6A, AMPH, DNAJC5, IGF1, MME, SLC6A17, SNCA, GRIN1, VTI1A, VAMP2, MT3, DTNBP1, VDAC1, STON2, DISC1, RAB3B, DDC, SEMA4C, SLC17A6, SYNPR, SYT11,
HCRT, SYTL5, LGI3, SYPL2, VDAC2, SYN3, SNCAIP, SYT12, PTPRN2, SYTL2, GABRA2, SYPL1, GIPC1, CLCN3, RABAC1, SLC17A5, SYT4, VTI1B, PPT1, COPS5, DNM1L, SNAPIN, SEPTIN6, SYNGR1, GRIA1,
STX19, RAB27A, SLC2A8, SCAMP5, NDEL1, CDK16, SVOP, STXBP5, SLC30A3, SYT7, SYT2, APBA2, CLN3, LAMP1, PI4K2A, UNC13D, SLC40A1, SYT10, DOC2A, ICA1, ZNRF1, DNM1, RAB11B, SLC17A7, SV2C,
DMXL2, ATP6V0D1, SNAP25, SYT17, SV2A, COPS4, SYT1, SEPTIN5, SV2B, SYNGR4, APBA1, STX3, TMEM163, BCL2L1, STX1B, STX11, RAB3A, SLC18A1, WDR7, TRAPPC4, RAB8A, SLC32A1, SYNGR3, BRSK1, SLC18A3,
DRD2, SLC17A8, SYT9, RAB5A, VAMP1, TOR1A, STX2, SYP, SLC18A2, SYT6, STX1A, SYTL3, HAP1, TRIM9, ABCC8, DLG4, STX4, SYNGR2, ANXA13, RPH3A, TMEM230, RAB3C, SYN1, MFF, LRRK2,
KCNK9, SYT3, MTMR2, GRIN2A, TH, SYT5, CTTNBP2, CBARP, OTOF, DGKI
